Organism: Sus scrofa
Source: Gene Ontology annotations
Aspect: molecular function
Evidence codes: IEA electronic annotation

Genes annotated directly: enables, IEA (4):
SMYD5, ASH1L, SETD2, NSD2

GO term: histone H3K36 trimethyltransferase activity
Catalysis of the reaction: L-lysyl36-[histone H3] + 3 S-adenosyl-L-methionine = 3 H+ + N6,N6,N6-trimethyl-L-lysyl36-[histone H3] + 3 S-adenosyl-L-homocysteine. This reaction is the successive addition of three methyl groups to the lysine residue at position 36 of histone H3, producing histone H3K36me3.
Identifier: GO:0140955
Synonyms: histone H3K36 mono/di/trimethylase activity; histone H3K36 trimethylase activity; histone lysine N-trimethyltransferase activity (H3-K36 specific)
Parent terms: is a histone H3K36 methyltransferase activity
